Organism: Macaca mulatta
Source: Gene Ontology annotations
Aspect: biological process
Evidence codes: IEA electronic annotation

Genes annotated directly (1):
- PAM (peptidylglycine alpha-amidating monooxygenase): involved in, IEA

GO term: peptide amidation
The posttranslational conversion of C-terminal glycine-extended peptides to C-terminal alpha-amidated peptides. Occurs to over half of all peptide hormones to give bioactive peptides. This is a two step process catalyzed by a peptidyl-glycine alpha-hydroxylating monooxygenase and a peptidyl-alpha-hydroxyglycine alpha-amidating lyase. In some organisms, this process is catalyzed by two separate enzymes, whereas in higher organisms, one polypeptide catalyzes both reactions.
Identifier: GO:0001519
Parent terms: is a peptide modification
